microRNA set: mmu04150 mTOR signaling pathway
Species: Mus musculus
Database: miEAA, miRWalk Pathways mature

microRNAs (37):
mmu-let-7b-5p mmu-mir-100 mmu-miR-101a-3p mmu-miR-107-3p mmu-miR-124-3p mmu-miR-126a-3p mmu-miR-136-5p mmu-miR-149-5p mmu-miR-150-5p mmu-miR-155-5p mmu-miR-15a-5p mmu-miR-16-5p mmu-miR-17-5p mmu-miR-181a-5p mmu-miR-181b-5p mmu-miR-199a-5p mmu-miR-19b-3p mmu-miR-1a-3p mmu-miR-20b-5p mmu-miR-221-3p mmu-miR-223-3p mmu-miR-24-3p mmu-miR-26a-5p mmu-miR-297a-5p mmu-mir-29a
mmu-miR-30e-5p mmu-miR-31-5p mmu-miR-324-3p mmu-miR-340-5p mmu-miR-34b-5p mmu-miR-362-5p mmu-miR-425-5p mmu-miR-451a mmu-miR-709 mmu-miR-7b-5p mmu-miR-9-5p mmu-miR-93-5p
